# Small_Intestine-cd4-positive, alpha-beta t cell

Organism: Homo sapiens
Source: Harmonizome dataset Tabula Sapiens Gene-Cell Associations
Set type: cell type
Association: gene-cell type associations by differential expression of gene across cell types
Measurement: gene expression by RNA-seq

cd4-positive, alpha-beta t cell from small intestine associated with CL_0000624 (Tabula Sapiens)

Genes (100):
SYTL3 JMY GNG2 CDC14A CNOT6L TSPYL2 ADGRE5 PDE4D ERN1 STAT4 PARD6A PBX4 CREM ANKRD28 RORA IL12RB2 OXNAD1 SH2D2A LDLRAD4 KLRB1 CCNH ODF2L MYBL1 CD96 SAMSN1
PTPN22 PARP8 PTGER4 ITPRIPL1 CNOT10 IL18R1 TNFAIP3 RNF19A FYN B3GALT2 PDE3B GPR171 CASP8 SRGN BRD1 RUNX3 IL7R IL2RA RELB SLC7A5 IL18RAP ZBED4 GFI1 PTGER2 CDC42SE2
ORAI1 JUND PDCL3 RGS1 PPP2R5C MASTL ID2 HIPK1 CLEC2D FNBP1 PBXIP1 LAG3 HECA IDS SPOCK2 PRR7 PHF20 SYTL2 TNFRSF9 ZFP92 CD160 IL2RG ETS1 EML4 HERC5
PARD6G MGAT4A NFKB1 DENND4A SMIM3 GPR55 ARL4C SIK3 NR3C1 IL23R ABCB1 TNFRSF18 IRGM TMIGD2 RGCC NFKB2 KIF13B LZTFL1 CHRNE AKNA PTPN1 LPAR2 MYADM TANK GPR65
